midodrine
Homo sapiens, DSigDB

Evidence: approved drug, PubChem bioassay activity

Targets (5):
- CYP1A2 (cytochrome P450 family 1 subfamily A member 2)
- CYP2C19 (cytochrome P450 family 2 subfamily C member 19)
- CYP2C9 (cytochrome P450 family 2 subfamily C member 9)
- CYP2D6 (cytochrome P450 family 2 subfamily D member 6 (gene/pseudogene))
- CYP3A4 (cytochrome P450 family 3 subfamily A member 4)
